Organism: Homo sapiens
Source: ChEA3 tissue library, adipose
Content: genes co-expressed with the factor in samples of this tissue

Co-expressed genes (300):
AASDH, FASTKD2, ZNF35, MIB1, SKIC3, INTS2, ZNF776, MFAP3, G3BP1, IBTK, KIAA1586, STYX, ARFGEF2, XPO4, EXOC8, NSUN3, CAND1, PPM1D, ZNF614, RLIM, POLR2B, RANBP6, PIGN, ARMC8, USP38,
CCNT1, APPBP2, ZNF484, TRIM23, LTN1, ZNF45, ZNF132, TASOR2, PPP4R2, ANKRD13C, FBXO28, CUL5, DHX29, ASCC3, DMXL1, UBE4A, MRPS30, ERCC8, ZBTB11, ZNF616, TAF2, ZKSCAN5, CACUL1, FBXO22, LZIC,
SYDE2, GALK2, SLC39A9, ZNF772, SMU1, MDM2, ZNF649, ITCH, TOGARAM1, TTC21B, GPR180, HECTD1, TMX2P1, ZNF189, ZNF79, TGS1, UBE3A, LMBRD2, ZNF586, PTPDC1, ATP11B, PRORP, ZNF260, UHMK1, ZNF436,
ATR, LONP2, USP45, RBAK, GUF1, WASHC4, OMA1, ARHGAP12, CDC40, SPRTN, SLC30A9, DDX20, ZNF485, WARS2, NOC3L, DIS3, TRAPPC11, AL356053.1, PAFAH1B2, ZNF880, SLC30A6, PTAR1, SELENOI, MTAP, TOMM70,
SEC23A, ZNF805, LEMD3, HBS1L, EDEM3, FKTN, ZNF543, WDR3, GFPT1, ZNF565, DNAH14, AKAP10, ERCC6L2, TMED8, QRSL1, ZNF644, MPHOSPH9, SMARCAD1, ZNF468, ZNF626, MTFR1, GTPBP8, SSR1, CMTR2, TRIM37,
DCAF17, USO1, ZNF417, MTERF1, NAA25, ZBTB24, ACAP2, NUP133, FERRY3, PPEF2, NBAS, UTP20, KBTBD6, ZNF563, GTF3C3, THAP9, BZW1P2, ZZZ3, AFG3L2, SPG11, PPAT, ZNF12, ZNF81, MIER3, VEZT,
DNM1P47, RARS1, TUBGCP5, OTULIN, DNAJC16, ZYG11B, SNX14, MAGT1, ZNF699, ZNF184, DNA2, SLC35A5, ZBTB5, ZNF280C, PALB2, TMEM135, DCTN4, TMEM161B, EIF4B, CARNMT1, MTREX, ATL3, NUP35, XPR1, FOCAD,
MRPL19, POLR1B, ZBTB41, ZNF627, ABCE1, ZW10, GEMIN5, GATC, DNAJC24, SFXN1, TMEM184C, MSANTD4, ABCA1, ZMYM1, ZDBF2, HEATR1, ZNF879, LRRC58, PTPN13, FAM114A2, GRPEL2, BLTP3B, AL109923.1, ZNF613, GTF2H3,
DHX8, FEM1C, RRM2B, RAB3GAP1, CPD, TNPO3, ZNF286A, ATMIN, YME1L1, PTCD2, HCFC2, VMA21, TNPO1, GALNT4, TOR1AIP2, ZNF808, MANEA, RC3H2, ZNF354C, ZNF252P, SPTY2D1, ATE1, INTS13, ZNF197, ZNF770,
ARB2A, ZNF124, ORC3, ZNF433, TCAIM, HELQ, RIMOC1, KLHL11, POLR1E, OPA1, RBMXL1, ELP2, PRKD3, INVS, FSBP, CCDC43, AP4E1, SRFBP1, ZNF544, LRBA, EXOC4, ZNF790, TMTC3, USP32, PRMT9,
ABCD3, ATP6V1A, LCORL, APLF, ZNF623, ATL2, RBM12, ANAPC1, FANCM, UTP23, GNE, ZNF227, RRN3, INTS4, ZUP1, DNAI3, SOCS4, GBE1, HEATR3, KLHL18, SLC2A13, ZNF597, SIKE1, OSGEPL1, ZNF555,
PTCD3, UTP15, UBE3C, MRPL30, C2orf69, TRHDE, HLTF, KLHL9, VPS37A, REST, RANBP17, ZRANB3, RAP1GDS1, KDM5A, MCPH1, PPP3CC, EXOSC3, TBL1XR1, TM7SF3, CCDC126, MED21, NECAP1, MTMR4, BAG5, ALS2

Transcription factor: ZNF17 (zinc finger protein 17)
